Gene set: PMC5412884 F1
Species: Homo sapiens
Database: Enrichr library PFOCR Pathways 2023
Study: PMC5412884
Set type: genes read from a pathway figure of a published paper
Resource: https://pfocr.wikipathways.org/

Genes (9):
- WNT3A (Wnt family member 3A)
- DLL4 (delta like canonical Notch ligand 4)
- DLL1 (delta like canonical Notch ligand 1)
- NUMB (NUMB endocytic adaptor protein)
- EGFR (epidermal growth factor receptor)
- PTEN (phosphatase and tensin homolog)
- EGF (epidermal growth factor)
- APC (APC regulator of Wnt signaling pathway)
- LGR5 (leucine rich repeat containing G protein-coupled receptor 5)
